Organism: Bos taurus
Source: Gene Ontology annotations
Aspect: biological process
Evidence codes: IBA biological aspect of ancestor; IEA electronic annotation

Genes annotated directly (1):
- S100A14 (S100 calcium binding protein A14): involved in, IBA; IEA

Further genes annotated to more specific terms (8):
NCKAP1L, RAC1, RIPOR2, IL23A, CD74, DNM1L, C1QBP, MCU

GO term: positive regulation of granulocyte chemotaxis
Any process that increases the rate, frequency or extent of granulocyte chemotaxis. Granulocyte chemotaxis is the movement of a granulocyte in response to an external stimulus.
Identifier: GO:0071624
Parent terms: is a positive regulation of leukocyte chemotaxis; is a regulation of granulocyte chemotaxis
Regulates: positively regulates granulocyte chemotaxis
Child terms with annotated genes: positive regulation of neutrophil chemotaxis (8)
